# ZFP91

Organism: Homo sapiens
Source: miEAA, NPInter mature

microRNAs (82):
hsa-miR-1-3p hsa-miR-106a-3p hsa-miR-106b-3p hsa-miR-1183 hsa-miR-1202 hsa-miR-1208 hsa-miR-1233-3p hsa-miR-1255a hsa-miR-1255b-5p hsa-miR-1284 hsa-miR-130a-3p hsa-miR-130b-3p hsa-miR-1324 hsa-miR-17-3p hsa-miR-18b-3p hsa-miR-19a-3p hsa-miR-19b-1-5p hsa-miR-200c-3p hsa-miR-2053 hsa-miR-2054 hsa-miR-206 hsa-miR-20a-3p hsa-miR-20b-3p hsa-miR-210-3p hsa-miR-2116-3p
hsa-miR-216a-3p hsa-miR-22-3p hsa-miR-224-3p hsa-miR-2278 hsa-miR-301a-3p hsa-miR-301b-3p hsa-miR-3117-3p hsa-miR-3120-3p hsa-miR-3140-3p hsa-miR-3194-5p hsa-miR-330-3p hsa-miR-339-3p hsa-miR-365a-3p hsa-miR-3666 hsa-miR-376a-3p hsa-miR-376b-3p hsa-miR-4282 hsa-miR-4295 hsa-miR-4317 hsa-miR-4328 hsa-miR-4330 hsa-miR-454-3p hsa-miR-504-5p hsa-miR-513a-3p hsa-miR-515-3p
hsa-miR-519a-3p hsa-miR-519b-3p hsa-miR-519c-3p hsa-miR-519d-3p hsa-miR-519e-3p hsa-miR-520a-3p hsa-miR-520g-3p hsa-miR-520h hsa-miR-522-3p hsa-miR-525-3p hsa-miR-526b-3p hsa-miR-532-3p hsa-miR-548d-3p hsa-miR-548h-5p hsa-miR-548k hsa-miR-548m hsa-miR-550a-3p hsa-miR-574-3p hsa-miR-576-3p hsa-miR-583 hsa-miR-590-3p hsa-miR-595 hsa-miR-600 hsa-miR-607 hsa-miR-613
hsa-miR-625-3p hsa-miR-629-3p hsa-miR-648 hsa-miR-661 hsa-miR-766-3p hsa-miR-93-3p hsa-miR-933
